Organism: Mus musculus (genes given as human orthologs)
Source: Harmonizome dataset ChEA Transcription Factor Binding Site Profiles
Set type: transcription factor binding site profile
Association: gene-transcription factor binding site profile associations from low-throughput or high-throughput transcription factor functional studies
Measurement: association by data aggregation

Genes (1888):
JAK1, LTN1, PLEK, MRPS35, ARHGAP9, MED14, DPH1, USP38, EXD2, FAF1, TRMO, TYW1, NLGN2, PIM3, PHF23, LIMK2, DOK2, MANBA, MOB3B, TARS2, TBC1D31, PIK3R5, IL40, ZFPL1, MAPK1IP1L,
GNB2, METAP1, MYG1, VSIR, ACAP2, TBL3, NDUFB9, MSH6, EEF1G, AAAS, GOLPH3L, SNX30, SURF2, PLEKHG1, CDC26, CNRIP1, KANSL2, BCAS3, TMEM230, PSMD14, ADAM17, NAA60, RAB27A, HAX1, CNTD1,
TTC1, TENT4B, FUS, GFM1, KLHL42, ZNF616, AMN1, WHR1, RPL21, FBXO45, RASSF7, BCLAF3, SRSF3, ROCK1, BRD4, PLSCR1, GMFB, CD200R1, MYC, PARS2, LIMS1, DHPS, HSD17B6, DOHH, CST7,
IMMP2L, THUMPD3, RPS6KA4, FZD5, ATF6, PSMB4, CIDEA, HPSE2, HLTF, CEP164, RNH1, TAPBP, OAS3, RAD50, RPAP1, ARL6IP1, DCUN1D1, CDC16, SLC45A4, RADX, MTERF3, FLOT1, EVI2B, NOL6, CASS4,
SPATA24, POLDIP2, POMGNT1, KLHL28, CARS1, DARS1, TFIP11, INPP5K, STARD3, NLRP10, IL17D, ALDH7A1, SLA, MSL2, STK16, NCBP1, AP3S1, BCL10, ZSCAN12, TIFA, ARAP3, SCP2, RFC1, BCS1L, PDCD4,
CCNYL1, CYB5R1, MPDU1, NEDD8, EXOC7, IPPK, VAMP1, YTHDF3, ACP2, PDCD2, COX5B, HARS2, TICAM1, XIAP, C5orf34, NCEH1, ITPRID2, CNIH1, EIF3J, CYREN, MAD2L1, ZNF445, PELI1, GADD45B, SPAG8,
WDR43, HGH1, HEXIM1, SF3B5, MRPL28, RTTN, C1orf162, GORASP2, UQCC1, APLF, TMEM240, VPS52, COG1, SMPD1, HIKESHI, SLC35A5, PIGF, WDR3, LCP2, MALT1, TIAM1, UBAP2L, H2BP2, NT5C3A, ATF4,
ZNF574, NSUN3, COG8, YARS2, TONSL, POLR3E, CPSF3, PIGB, PRPF18, TIMM10, GRPEL2, TSSK6, PSAT1, SCIMP, ATRX, PLPP6, POGLUT1, GOLGA3, TAF13, EIF4ENIF1, MAP4K2, ARHGAP11A, CAPZA2, ZNF710, GPBP1,
ZPR1, PDSS1, DOK4, PALB2, PEX7, DTWD1, MRPS33, YWHAE, CSNK1G3, PITPNC1, CCDC124, MPLKIP, CST3, CMC2, TAPBPL, ZNF335, OSM, SMCHD1, GAN, ARF4, PPAN, RRP36, EIF2D, RHOG, EIF2AK3,
RPL30, KIFC1, SLC31A1, CKS2, RASGRP4, TXNL1, SPAG5, LRIF1, EMC10, RAB4B, PTPN6, FADS2, PCYT1A, COX7A1, NUDT21, GABARAP, VPS35L, PTGER4, BTG1, GMDS, NOP2, GAR1, SERINC4, IMPACT, DHRS11,
AIM2, ATP13A1, CKS1B, BTRC, NCF2, PKD1, TNPO3, UAP1, PRG2, PLEKHM1, RAB20, WBP1L, TICAM2, GPN2, RPL13A, C18ORF21, RRP12, KIF20B, SNRPE, CLTC, TM4SF5, TGIF2, GPATCH2L, ZNF235, KCNG4,
VPS18, FASTKD4, CEP41, TMX1, SELENOK, SEMA6B, TMEM167B, RPL35, BACC1, PSMA4, ORAI3, CHURC1, G6PC3, PSMD3, ATF2, HDGFL2, CENPA, DHX8, POLD4, DTYMK, SLAMF6, RARA, C19orf12, CTC1, CCR7,
LDB1, SH3TC1, TRAM1, ENY2, PIK3IP1, GFPT1, LAPTM5, PNRC2, TRIM56, FCGR1A, COX17, TGOLN2, POLM, NDUFA9, ZBTB45, NT5M, GLG1, UBE2M, TEC, METTL5, RPL32, RND1, PPP1R12C, HMGCR, VPS51,
UBE2S, HERC4, SMAD2, SP3, UFC1, ACAT1, DNAJC25, MEGF8, B9D2, MED15, ITPR1, ANKRD44, ALDH3A2, PARL, RANGAP1, MTMR6, ACY1, UFSP1, RRP7A, CORO1B, BBS4, ORC3, ACTR1B, USP3, ITGAL,
CD72, AMER1, ANKRD16, LTB4R, SUCLG1, AMPD2, DNAAF5, TBCC, SRD5A3, RSL24D1, WDR37, ADAT1, ZNF878, RINL, RPL27, NCKAP1L, FAM151B, KASH5, DR1, INPP5D, CABIN1, RIOK3, SMIM5, POLR2G, RTEL1,
GALC, MAN2B2, ANKRD54, COPS7A, CLEC10A, BRK1, SBNO2, G2E3, NAIF1, VPS16, HMGB2, ABHD17A, SEC23IP, DPP3, STAP2, H4C4, FAM174C, RNASE6, SWT1, CTNND1, AMZ2, IDH3G, STX5, THOP1, PLA2G1B,
VEGFB, SLC2A3, PLPP5, ZDHHC5, STEAP3, RFC2, SPIRE1, ADNP, CEP83, AEN, TM9SF1, PCDH1, FBXW7, DNAJB4, NME1, SF3A3, C1QC, NFU1, SNAPIN, LAIR1, SF1, SLC26A1, POLK, PFN1, NRF1,
MRPS17, ZNF444, COMMD2, RMND1, CYP4F3, TMEM203, NKAPD1, RWDD1, COTL1, C1orf105, FAM174A, TDP2, EXOSC4, TMEM179B, UBXN1, NADK, PRELID3B, PSMB3, CAMK2A, ADGRG1, CD53, ZC3H4, NEDD4, STT3B, BIRC6,
KDELR2, RPN2, POLD1, NCLN, SPAG1, SLC66A2, CBLL1, SRSF4, ZNF605, ZNRD2, LUC7L, MDH1B, PRXL2C, RINT1, PHTF1, GTPBP2, GLA, FYRD1, DENND2B, SLC25A39, DYNLT2B, CARD6, FBXO42, CDKN2A, C1QTNF1,
ABHD11, ANAPC4, CD37, DDX10, ARL15, GSTO2, RER1, CHUK, TMEM150B, CHPF2, BCAP31, ABRACL, RGS14, ZBED5, PUS1, MDP1, DPH2, ITGAV, UVSSA, TRNT1, MTRES1, ITM2A, ZNF846, TMEM42, URB1,
WDR38, RANBP2, PPP2R5C, LONP2, RAB29, RUNX1, SRRT, RIPOR1, MRPS18A, PPP1R14B, CCAR2, PRKD2, BAZ1A, LZTS1, XDH, SLC29A2, GTF2H1, ARHGEF2, ERGIC2, RNF5, SPHK1, SRFBP1, ARFIP2, TNFAIP8, IRF2,
ADCY6, PGAM1, ERLIN1, MRPL18, MAST3, PTGIR, NT5DC1, RPL23, TRAPPC9, DAAM1, NOC3L, DYNC2I2, TOMM70, WDR59, FN3KRP, EMSY, MTPAP, KCNK6, HDDC3, HSPA4, ACYP2, BIRC3, TIMM13, RPL14, GPATCH4,
SMC2, IMPA2, CALCRL, SERINC5, CIAO2B, ETS2, BOD1L1, DDX46, TELO2, TIMMDC1, FAM219A, SLFN13, RSPRY1, CHCHD2, TNKS, SFT2D1, ARPC5, TMEM167A, TOMM6, NRAS, RNF41, APH1A, C5orf63, CEP350, SSR2,
RPL28, PHF14, KLHL22, CUEDC2, PHACTR4, ANO6, SKA3, ARHGDIB, NFYA, USP2, KHDC4, SAP30L, CAPN1, CD68, SPR, ARHGAP27, SF3B6, HERC2, FRAT1, TRAPPC14, C5AR2, NUP214, SLC39A6, PITPNM1, MGAT1,
MAP3K20, SLC25A19, PIK3CG, KDM6B, FAM169A, NDST2, PBX2, ANP32E, THOC5, RPL36A, MAK16, UBA6, STRADB, TNFRSF18, INTS14, ZBTB9, NRROS, IFT81, KISS1R, LYAR, THAP1, PRORP, ZNF395, TMEM256, METTL27,
SERBP1, LYPD2, RRM2B, UFM1, PPP2R3C, RGS18, TRMT11, TERF1, WAS, ZNF513, FAM114A2, GEMIN6, RWDD2B, CTBS, CKAP2L, TBL1XR1, ARHGAP30, PES1, SLC24A5, IPO8, XRN2, GOT1L1, LAMTOR5, PCBP1, CMTR2,
CIRBP, PRMT7, NUDCD1, ADPRM, ZNF205, DTL, NDUFB5, OXLD1, COG2, FOXO3, MTMR4, PLAT, VPS26C, MAP3K3, P2RY14, DDX39B, VPS53, VRK1, CCNG1, CLIP2, RGS12, RPS19BP1, ADGRE4P, MTPN, PPP4R3B,
RASA3, GSDMD, CTDNEP1, PRPF31, CRLF3, CLASRP, TNFAIP2, GFI1B, NSA2, FBRSL1, ARPC5L, SLC43A1, TAGAP, SLC25A13, C17orf75, TRIP4, PRDX5, PRKCSH, PARP10, GABPB2, MMD, FBXL9P, SURF1, CDIN1, PCNP,
MAP2K1, TM2D1, TCF3, ACP6, CYBA, CLSTN3, PIK3CD, HLA-A, DPY19L3, UBN2, CCND3, THG1L, PEF1, NECAP2, ZNF585A, DNTTIP2, MPP2, ATP8A1, SYNJ1, PRKAB1, PPP2R5A, PRELID2, LY96, NAPG, EDEM1,
KIF3B, NUP54, OPTN, TNRC6C, GPSM3, SCO2, ZSWIM6, GABPB1, CNR2, TEF, SLC29A1, PDCD7, DOCK2, KMO, HMOX2, PPP4C, RASAL2, IGFBP4, CRADD, ZNF473, WLS, MYO1F, NCKAP5L, SNAPC5, IRAK2,
SLC39A8, RC3H1, ITGB2, CEP112, CGGBP1, MINDY3, UBE2E1, PF4, CSTF2T, ABI2, GABARAPL2, PSAP, NMT2, SEC11C, CCT6B, RAD21, FAM131A, SFPQ, LRRC25, SUCO, FBXL6, FOS, GP5, LMAN2, PPP2CA,
FAM110A, STX2, ELOVL6, PIH1D2, ZNF112, SNRNP48, PHRF1, ODR4, MICU1, EPS15, FIP1L1, GNG2, LMBR1L, ZNF408, DNAH1, CGAS, MED30, RNF20, SPHK2, HSPH1, GMNN, LIPE, FLVCR1, FBXO48, FRMD4A,
GGA1, GLTP, TMEM278, MADD, LYRM7, RNF144B, RHD, ANKRD37, ZNF780B, RAB2B, BRMS1L, ZRSR2, PLSCR3, TRAF3IP3, IPO7, H4C9, FBXL12, MRPL44, TNNI2, SPIDR, GNG7, GINS3, INCENP, CLDND1, CCNT2,
ASXL2, RNF126, CACYBP, SMIM15, IQGAP2, EFHD2, MTHFD1L, TAF10, ACCS, SNRPD3, TIAL1, CD82, HERPUD2, MATR3, AKR1B10, STN1, SLC9A1, PCNA, ANGEL2, SENP5, TIMELESS, RCL1, TAF1C, HIGD1B, PSMD4,
FBXO28, KDM4C, PPP3R1, ARK2N, CAMK1D, CNOT10, ZNF394, TPH2, SAMSN1, LCK, ILRUN, CIZ1, ZNF48, POLR1E, SAPCD1, TGS1, M6PR, RPL18A, GALNT10, TMEM184C, CCZ1, LMNA, NFATC3, GRAMD1A, TMEM109,
DGKZ, NUP107, ALG14, CEP70, CLHC1, LRCH4, UCP2, TYROBP, MCUR1, ATP6V1H, SLC33A1, SLC75A1, ATAD2, RPL38, C3AR1, BNIP3L, STAP1, NIPAL3, DDX52, AAR2, ITPKB, NELFA, TBKBP1, ACADVL, TAOK3,
PPIP5K2, SLC25A34, RWDD3, SNX1, ADPGK, TBC1D22A, KIF18B, PPRC1, NDUFS8, RPS16, AP1M1, STUB1, ZPBP, FAM53A, ZFP3, TUT1, IFIT1, TMEM40, MUTYH, SLC4A1AP, UBXN6, ZNF518A, PSMD8, JUNB, HAT1,
LRRC46, AKIP1, DGUOK, CEP152, BAZ1B, SLC38A9, HDDC2, SLC16A13, IDH3B, PGAP3, ZNF91, PLD4, CTU1, ALKBH6, RAB32, H2BC15, SUMO1, EIF3C, SCAF8, ELOB, RALB, TLN1, DDX20, E2F4, METTL23,
GUSB, BCL2L1, SDCCAG8, NUP155, POLR3B, ZNF317, CYBC1, C19orf25, GSK3B, PPIE, GPD2, PIGG, AP1G2, PEX12, PTDSS1, RNF4, ZSCAN20, SZT2, THOC2, PRKAG1, ATG101, NDUFS4, C15orf40, EXOC3, TRIOBP,
SYNCRIP, WNK1, GOLIM4, CWC22, IDNK, TIMM29, DUSP6, FAM120B, HIBCH, MSTO1, ADGRG7, FNBP4, SAXO2, SPTA1, TRDMT1, ARHGAP15, LST1, PRTN3, GID8, TRAPPC4, SWSAP1, ABHD18, SRSF7, SH3BP2, TMCC3,
ZNF182, TCERG1, TBCD, SLC35B3, CCNT1, SPPL2A, IFT52, TRUB1, TIMM23, RSU1, TESPA1, WDR73, ZNF281, LILRA6, C6orf47, DCTPP1, CYTH4, C3orf38, KLHL27, NDUFS2, COX14, TLR9, KTI12, RAMAC, DENND4A,
PHAX, NUFIP2, FANCI, DNAJC5, RPS21, GALNT4, MOB1B, EIF3A, ESRP2, BSDC1, RPL13, PRR13, USPL1, PRRG1, RBM27, TRMT10C, COX18, DPH7, DRC9, RFXANK, CNST, DAPP1, TESK2, GNGT2, AK2,
AP1AR, COMT, TBPL1, LARS1, UNC45A, POLR3GL, NELFB, ZNF512, H4C16, RPS27A, RBFA, COMMD10, NOP14, PTPN1, CDC25A, COX6A1, SLC38A1, REXO4, MARF1, YWHAB, POLD3, MAX, PDHB, CERCAM, ADD1,
PIGY, SMU1, PTPN2, ZNF451, AHCYL2, SMIM11, AGPAT4, NACA, PSMA5, SMUG1, HDAC1, WDSUB1, FIBP, KIAA1191, SEC24C, HDAC10, CLCC1, WDR45B, GSTM4, HOMER3, DNAJC11, PGGHG, BUB3, SF3B1, PDIA3,
CCDC51, SSBP1, ATG16L1, HM13, PCK2, ARPP19, CCDC174, TAC4, ZNF609, TMEM221, ATOX1, MINPP1, CEP78, RPS15, CLK2, SNRPC, NAB2, PFDN5, IL6, RPL7L1, DEF6, EIF4E2, BBS9, PPIL3, PKLR,
SMARCB1, PML, OTUB1, IRF2BPL, MKI67, PPP1R13L, ATP8B2, FRRS1, UROS, TSGA10, NDUFV1, SLC2A9, AMIGO3, POPDC2, TAF5, HEMGN, DBP, GIPR, OBI1, MPHOSPH8, AGMO, NARS2, PGAP6, HACD3, PHLDA2,
ZNF24, PHB2, PSMG4, PTGR2, ZNF780A, DYRK3, SH2B3, FMNL1, CALM2, LYN, ZBTB22, VAC14, LMBRD2, EAF2, ATP1A1, RNF13, RGS10, CTSE, ARAP1, MOB1A, HACE1, STK11IP, PIGT, PTPRCAP, FDXR,
TP53BP2, KMT5C, NEMP2, TRADD, MBD6, RAD1, CDK19, NWD1, GET4, RNF135, MATCAP1, DNAAF4, METTL16, GBA1, LYL1, PTGES2, ZNF407, CHMP1B, UGGT1, MTOR, STK4, COX16, UBXN4, CEBPB, PSMD12,
TNFAIP3, EIF5, C16orf90, PRR14L, ABHD1, PIAS1, GRPEL1, KLHDC4, AP2M1, DCAF12, KLHL20, PTGS1, OCIAD1, NOCT, CPPED1, GCK, ZNF148, NUP205, NARF, ETF1, CDKN2AIP, SLC41A3, ZNF384, TMEM123, RNF214,
IDH3A, SBNO1, TRMT10B, PAQR7, METRNL, CNOT3, RAB6A, DDX24, LSM2, CENPF, METTL2A, TRIM35, ZFP62, SSU72, SCGN, VTI1B, RBM25, HPS6, MEF2A, LOC102288414, MPPE1, SERINC3, ITFG1, PSEN1, NEK4,
SLC39A11, EIF3D, G3BP1, RPL6, ATIC, DEPDC5, NARS1, ADORA3, TRIM16, DNAJB9, WDR55, ATP5F1C, KLHL36, IER2, NXT1, CFLAR, LRRC28, GNA14, HSCB, TICRR, LY6E, NOLC1, SEC23B, MRPL12, MTMR14,
YIF1B, SLFN14, RAD17, ZNF236, RBM6, DNAJC2, MIS18BP1, IRGC, GDPGP1, TBC1D24, SLC22A15, GCDH, BCDIN3D, TRAF3, VPS4B, CLPP, SRPK1, LYPLA2, ABI1, CYB5R3, SRPRA, C2orf42, PLA2G6, SMCR8, MRPS26,
SPTY2D1, TAOK2, GTPBP4, SERINC1, VGLL4, ZNF761, CHD2, CBFA2T3, TTC12, NSRP1, FLI1, SPATS1, ZNG1A, CYB5A, ABCC10, SPRED2, LIN7C, PROS1, PUM3, RABEP2, TIMM21, H6PD, IRAK1, TOR1AIP2, RAE1,
SF3A1, GOT2, TPRG1L, RARS1, TPP2, KCNE3, SPN, NR2C2, RPS27, PEX13, BAMBI, SERTAD2, SNRPA, CMAS, LRRK1, TOP3B, ORMDL1, NFKB1, PLOD3, ATP2A3, GRHPR, SPTAN1, SCAF4, WASF2, PDE12,
KIF23, TSSC4, MPO, PRIM2, ORC4, WDR70, TRIP12, C16orf54, PARM1, RNF185, ATP2C1, NAIP, RPL8, ELOVL5, INIP, TFAM, VPS39, IFFO2, KRR1, ADSL, LIN37, DOK3, CAGE1, HNRNPAB, TDG,
MEIOB, TASP1, PAXX, DAXX, OSGIN1, MDN1, DYNLT4, TMCO6, SOWAHC, SEC11A, RFTN1, MOSPD3, GMPPA, RNASE12, DDX55, BCL2A1, MAML1, SLC43A3, RAD54B, SMIM24, COMMD8, ATXN7L2, IER3, RHBDD1, ENKUR,
HJURP, RPS6, BTBD2, RSBN1, ESRRA, ANXA7, VCPIP1, SPNS3, DUSP11, HCST, GINS4, ERI1, FRS3, IKBKB, POLR3D, S100A4, PNKD, MARK4, PHACTR2, USP36, GPR160, SLC38A10, EAPP, NENF, MRPS14,
CFAP20, R3HCC1L, SCAP, TYK2, RASAL1, C1orf74, OSBPL9, LILRB3, SRA1, PLPBP, YIPF2, STC2, NOC4L, YJU2B, CCDC15, ARHGDIA, CWF19L1, ATP23, SEC61A1, BTK, UNC93B1, DYNC1I1, OGFR, CHMP5, RAPGEF3,
WWOX, RPL31, RPS11, EIF3L, ENG, KIF5B, SMARCD2, EXOC2, TTC38, NME3, CDC5L, DCTN6, SH2B1, TOMM40L, QDPR, PRCC, SETD7, CASP8AP2, STRADA, RHOT2, MRPL52, EHD3, BST1, RUBCN, LYPLA1,
ITGA2B, TBCE, CCDC88B, POLI, ATP8B4, FCGR2B, TBC1D10B, MED7, FHL3, BMS1, N4BP2, RIC8B, WDR89, RPL17, EIF3M, FARSA, DENND1C, GAPDH, IL12RB2, TMEM223, COX7A2L, ADCY7, OMA1, ZSWIM8, ELP3,
TBC1D14, ZNF263, TFG, MTTP, ZNF426, TXNDC2, POLG, MKS1, STRN, NSD3, SH3BP5, ERLIN2, DHX33, DBNL, KBTBD8, TECPR2, SEC31A, UPF2, TCF25, COPS3, GMFG, ZNF558, NME7, CSF2RB, ZNF560,
MRTO4, SETD4, FGD2, COX10, TMPO, CEP295, DNAJC9, TUT7, CPEB2, MAEA, CASP8, HIPK1, MAN1B1, YTHDC2, SLC19A1, ENTR1, PIN1, CBFB, ATP1B3, ZRANB2, ACAA2, RAB21, POLH, KYAT1, IDUA,
ICAM2, DEPDC1B, MRPS6, CANX, FBXW4, PDCL3, MRPL49, DNAJC13, ELP5, ARL14EP, CEP89, ZFYVE1, STX16, ATG5, COPB1, FFAR4, ORC6, MRPL58, LETM1, ITGB7, CSNK1D, ARL16, RPS14, CD151, KLHDC8B,
ARID4A, ARMC7, RUFY1, ZFP64, UVRAG, BTD, CDHR4, LPIN3, UTP23, OSBPL2, C12orf57, METTL9, HP1BP3, NOP56, TRAF7, UTP18, SLC25A16, NPM3, IFI35, POP7, NCK1, FXR2, DTWD2, CA1, GTF3C1,
UBP1, MRPS16, STK40, CSF2RBP1, RRAD, KIF16B, ZC3HAV1, DRC8, DNAJC10, ANAPC5, LPAR5, SLC35B2, H3C6, CHID1, CBLB, CBX8, DLG4, ZNF565, INPP4A, FBXO46, CCNB2, NUP88, ATP9B, SMIM3, ANKHD1,
WBP1, CA11, CIART, NMNAT3, NOP10, MROH8, TOR4A, FXYD4, SLC3A2, CEP128, COPS9, ATXN7L3B, PTP4A3, C19orf53, PDCL, ADSS2, ZER1, HELQ, RPS19, EMP3, MBD1, ARL3, NUB1, NUP98, CTDSP2,
GNAI3, PLEC, RPS3A, SYF2, ARL13B, ZC3H10, CRTC2, BRAT1, MUL1, SPG7, DCTN4, CFL1, STK38L, SHISA5, MOB3C, KLHDC1, EEF1B2, MAFK, UBAP1, PCOLCE, CLTB, CLNS1A, FANCB, GPAA1, IRAG2,
GALK1, DDX1, ALOX5AP, SEC63, DFFA, CCM2, RPS6KA3, AUP1, LRP10, SRSF10, NCOA4, RNMT, FEM1A, WDR90, CANT1, ZCRB1, HNRNPUL1, SMG9, RPL27A, PKN1, LRTOMT, HMGN2, MATCAP2, DENND6B, UQCC3,
RTCB, RAMP1, FANCC, EIF2S1, C18orf54, USE1, FAM32A, EFCAB14, STAM2, VASP, SLC26A2, PREP, SRF, KIAA2013, DHX38, RPS3, HMGCL, EXOSC6, METTL3, THRAP3, DAZAP1, ACKR1, VAV1, CCP110, RPUSD2,
KPNA4, KLHL6, SLC5A3, ZC3H8, UBE2F, CLCN4, AKAP9, BIRC5, ITPRIPL1, CMTM3, ELK4, ALKBH3, CHKB, TMEM161B, DUS3L, HK1, SLC25A32, MGAT2, GSPT1, GABPA, HNRNPF, MBOAT2, CTSS, RMP64, TUSC2,
RPS12, DCP1A, FUZ, RPS8, AFF3, POLR2B, AHI1, UBE2G1, ACOT7, ZNF706, PIK3C3, SYCE2, HAVCR2, INPP5F, ZNF7, GCNT4, TMEM14C, PACC1, SPTLC2, MTRF1L, ATP5MK, SCAMP3, RNGTT, GM2A, MKX,
TRAM2, ITPRIPL2, SLF2, UNC50, GCC2, MAPKAPK2, PLVAP, ZC3H18, PEX10, COMMD6, CDC50A, RAB5A, PPP1R35, KLHL23, RPS26, SLX1B, AASDH, LSP1, PFKM, ARPC2, ITPR2, TMBIM6, ATP5MC3, ETFRF1, GPS2,
CXCL10, PC, PTK2B, KDM5A, TPR, OAF, POLR2A, SAMD10, GLS, ARHGAP25, ABCB9, RFX1, IFIT2, TMEM39B, ABCF2, TAX1BP1, NR1D2, GP1BA, DCTD, SLC11A2, ZNF740, TENT5D, CDCA7, ARSK, IL7,
PLA2G4A, WDR75, KIFBP, GMEB2, RPL10, TXN2, ZNF443, ZGPAT, ZNF274, NEK11, ARIH2, ISCA1, ING4, KIF17, ID1, CDK5RAP3, COQ6, LYRM2, PTPN4, RBL1, TRMT44, GALNT15, CD300LF, CCDC28B, YWHAZ,
MCL1, ZNF839, GTF3A, ICE2, LEPROTL1, CAPN10, NEK1, CREG1, PRPF38B, EMILIN2, RAD51, RGS1, C19orf38, CLCN6, ELOC, FNTA, ID3, RBM34, PER2, FRG1, MOV10, CDCA4, POGZ, CDK8, BANF1,
NOL12, TSPAN32, ZNF226, MAP3K7, CSNK1A1, EIF4EBP2, BAG6, EXOSC3, SGK1, TIGD2, ALDOA, NRDC, CTSZ

Gene set: SPI1-22790984-ERYTHROLEUKEMIA-MOUSE
Study: PMID:22790984
